# ATP binding cassette subfamily E (ABCE)

Organism: Homo sapiens
Source: HGNC gene groups

References: PMID:8894702.

Members (1):
- ABCE1 (ATP binding cassette subfamily E member 1)

Identifier: HGNC group 809
Parent terms: subgroup of ATP binding cassette transporters (ABC)
